# OLANZAPINE PAMOATE

Organism: Homo sapiens
Source: DGIdb

Targets (5):
- DRD4 (dopamine receptor D4): inhibitor; ChEMBL
- DRD2 (dopamine receptor D2): inhibitor; ChEMBL
- DRD3 (dopamine receptor D3): inhibitor; ChEMBL
- HTR2C (5-hydroxytryptamine receptor 2C): inhibitor; ChEMBL
- HTR2A (5-hydroxytryptamine receptor 2A): inhibitor; ChEMBL
